# Dissection of aorta

Organism: Homo sapiens
Source: DisGeNET, curated associations
Class: Disease or Syndrome

Associated genes (5):
- SMAD3 (SMAD family member 3): score 0.42; CTD; 1 papers
- TGFBR2 (transforming growth factor beta receptor 2): score 0.42; CTD; 2 papers
- TGFBR1 (transforming growth factor beta receptor 1): score 0.41; CTD; 1 papers
- AGT (angiotensinogen): score 0.37; CTD; 1 papers
- COL1A1 (collagen type I alpha 1 chain): score 0.30; CTD; 1 papers

UMLS: C0340643
